Organism: Homo sapiens
Source: miEAA, NPInter precursor

microRNAs (1):
hsa-mir-206

microRNA set: NONHSAG021731
